Transcription factor: ZNF711 (ZFX family zinc finger ZNF711)
Species: Homo sapiens
Database: ChEA3 tissue library, cervix
Content: genes co-expressed with the factor in samples of this tissue

Co-expressed genes (300):
GJA1, PNMA6A, JAM3, ALDH1A1, PURG, MAGED4, COL11A1, SERP2, MAGED4B, TMEFF1, GSTA4, CRYM, FNDC4, ZNF502, LRRTM3, UCHL1, TMSB15A, NAP1L3, RAB9B, FGF20, HSD17B14, CYP39A1, SMARCA1, ZNF853, LHFPL6,
LRCH2, ADAM23, C19orf18, SLIT2, LRRTM1, MTCL3, TMEM150C, MIMS2, MAGED1, ETV1, BNC2, APBB1, MAP1B, GSC, MEX3B, DNAI3, KCNH8, CALD1, THY1, DPYSL4, RHOJ, SLC26A10P, GNG8, ZFHX4, GPRASP2,
NUDT11, RP11-974F13.1, TMEM200A, CCDC178, SGIP1, CTHRC1, DOK5, DIXDC1, STON1, TMEM35A, CNRIP1, CDO1, PLPP4, CORO2B, PTN, CTSK, RNF144A, LUM, LRRC17, EPS8, BRINP1, FAM90A11, RXFP1, RET, PCDHGA12,
STMN2, KCND2, DPP4, PKIG, SFRP1, SOX4, HOXD13, RBM24, ZNF287, FAP, LRRC66, TCEAL7, NLGN1, PCDHGB7, CTSO, TMEM252, POSTN, KIF3C, TCEAL2, GNA14, CLIP3, C14orf132, TPST1, PCDHGB4, MMP2,
HEPH, PRSS35, LL0XNC01-240C2.1, KCNK2, GREM1, RNF11, TENM4, PCDHB5, PAMR1, PCDHGA11, RSPO2, ST8SIA2, XG, PDGFD, MFAP4, MOXD1, KCNT2, RSPO1, FIBIN, TECTA, H2BW2, COL14A1, EDA2R, TMEM132D, CCL11,
TMEM215, ADCY8, AKAP19, MDK, CNTNAP3P1, SPATA18, PTGFR, ASTN1, RP11-798K23.5, SNCA, RP11-703I16.3, PKD2, METTL24, IL17RD, AMOT, GPNMB, SELENOP, PCDHGA3, ZMYND12, OLFML3, CLIC4, CNN3, KRTAP1-5, CDH13, SPHKAP,
GTF2IP4, COL21A1, ALDH1A2, GTF2A1L, CSRNP3, MFAP5, CATSPERT, CHRM2, PTGDR, NID1, NEFM, SPON2, RND3, HFM1, VAT1L, PCDHA6, MGP, DCN, DACT1, SHISA4, CASP12, HSPB2-C11orf52, SNAP91, HOXD12, KLHL4,
PCDHA2, SPOCK1, SLC2A12, NR0B1, EMILIN1, ZC4H2, MAP1A, FAM171A1, PTGES3P1, F2R, IL33, USP9YP21, ACSS3, CYS1, PCDHA3, SYT11, COL6A3, CLDN11, FAM131B, RP13-565O16.2, PCDHB3, PROS1, APPL2, COL24A1, RP11-848P1.7,
PDGFC, PLXDC2, LOC100421166, UBE2E3, FAM162B, LRRN1, STRADB, PRR16, HSPB2, ADAMTS7, ANK2, TMEM204, RCAN2, SRPX2, HYDIN2, MSANTD3-TMEFF1, PCDHGB2, TRIB2, NDN, WNT2, MAGEH1, PRKG2, PCDHGA4, PCDH18, RP11-1180F24.1,
RPS6KA2, DPYSL3, UBL3, C1QTNF5, ARHGAP24, TCEAL5, ATP5PBP5, CH17-472G23.1, MMP23A, ITM2C, PCDHA7, RP11-404K5.2, PCDH10, TEK, ZNF454, LPAR1, ADGRL4, LRFN5, TBC1D3E, RBMXP4, SEPTIN11, PDZRN3, MYZAP, EFEMP2, SNX9,
PRKAR2B, SEMA3C, BEX4, MITF, LRRN4CL, TMEFF2, PALLD, THBS2, DCAF12L2, PNMA8B, PRRX1, GAS2, TIMP2, ABCA6, C1S, HMCN1, CTTNBP2, NR2F1, AXIN2, COL1A2, GRIA3, PKIA, NIPAL2, POMC, MEIS3,
TMOD1, CYBRD1, HPSE2, KIDINS220, DACH1, SGCG, PCDHGB3, KIAA1755, CDH11, LCA5, SCARB2, CPXM1, B3GALNT2P1, NR2F2, TUBB3, ZNF184, ZNF606, FRZB, MEX3A, AEBP1, BCL2L10, PCDHB7, PTGER2, DKK3, TSPYL5
